dilated cardiomyopathy 1A
Caenorhabditis elegans, Alliance of Genome Resources disease annotations

A dilated cardiomyopathy that has material basis in mutation in the LMNA gene on chromosome 1q21.

Identifier: DOID:0110425
Synonyms: CDCD1; CMD1A; dilated cardiomyopathy, LMNA; dilated cardiomyopathy with conduction defect 1; familial dilated cardiomyopathy with conduction defect due to LMNA mutation
Parent terms: is a autosomal dominant disease; is a dilated cardiomyopathy; is a Laminopathies
Evidence codes: IEA electronic annotation

Associated genes (12):
- D1053.2 (Histone-lysine N-methyltransferase, H3 lysine-79 specific): implicated via orthology, IEA based on Dot1l (Mmu)
- dot-1.1 (Histone-lysine N-methyltransferase, H3 lysine-79 specific): implicated via orthology, IEA based on Dot1l (Mmu)
- dot-1.2 (Histone-lysine N-methyltransferase, H3 lysine-79 specific): implicated via orthology, IEA based on Dot1l (Mmu)
- dot-1.3 (Histone-lysine N-methyltransferase, H3 lysine-79 specific): implicated via orthology, IEA based on Dot1l (Mmu)
- dot-1.4 (Histone-lysine N-methyltransferase, H3 lysine-79 specific): implicated via orthology, IEA based on Dot1l (Mmu)
- dot-1.5 (Histone-lysine N-methyltransferase, H3 lysine-79 specific): implicated via orthology, IEA based on Dot1l (Mmu)
- ifa-1 (Intermediate filament protein A;Intermediate filament protein ifa-1): implicated via orthology, IEA based on LMNA (Hsa)
- ifa-3 (Intermediate filament protein ifa-3): implicated via orthology, IEA based on LMNA (Hsa)
- ifb-2 (Intermediate filament protein ifb-2): implicated via orthology, IEA based on LMNA (Hsa)
- ifc-1 (Intermediate filament protein ifc-1): implicated via orthology, IEA based on LMNA (Hsa), Lmna (Mmu)
- lmn-1 (Lamin-1): implicated via orthology, IEA based on LMNA (Hsa), LamC (Dme), Lmna (Mmu)
- mua-6 (Intermediate filament protein ifa-2): implicated via orthology, IEA based on LMNA (Hsa)
